# negative regulation of glial cell differentiation

Organism: Rattus norvegicus
Source: Gene Ontology annotations
Aspect: biological process
Evidence codes: ISO sequence orthology

Any process that stops, prevents, or reduces the frequency, rate or extent of glia cell differentiation.

Genes annotated directly (3):
- Nkx6-2 (NK6 homeobox 2): acts upstream of or within, ISO
- Nkx6-1 (NK6 homeobox 1): acts upstream of or within, ISO
- Lin28a (lin-28 RNA binding posttranscriptional regulator A): acts upstream of or within, ISO

Further genes annotated to more specific terms (33):
- Atf5 (activating transcription factor 5)
- Bmp4 (bone morphogenetic protein 4)
- Ctnnb1 (catenin beta 1)
- Daam2 (dishevelled associated activator of morphogenesis 2)
- Dab1 (DAB adaptor protein 1)
- Dll3 (delta like canonical Notch ligand 3)
- Dlx1 (distal-less homeobox 1)
- Dlx2 (distal-less homeobox 2)
- Drd3 (dopamine receptor D3)
- Dusp10 (dual specificity phosphatase 10)
- F2 (coagulation factor II, thrombin)
- Fgfr3 (fibroblast growth factor receptor 3)
- Gpr37l1 (G protein-coupled receptor 37-like 1)
- Hes1 (hes family bHLH transcription factor 1)
- Hes5 (hes family bHLH transcription factor 5)
- Hmga2 (high mobility group AT-hook 2)
- Id2 (inhibitor of DNA binding 2)
- Id4 (inhibitor of DNA binding 4)
- Kdm4a (lysine demethylase 4A)
- Ldlr (low density lipoprotein receptor)
- Lingo1 (leucine rich repeat and Ig domain containing 1)
- Mbd1 (methyl-CpG binding domain protein 1)
- Mecp2 (methyl CpG binding protein 2)
- Mycn (MYCN proto-oncogene, bHLH transcription factor)
- Nf1 (neurofibromin 1)
- Nog (noggin)
- Notch1 (notch receptor 1)
- Nr1d1 (nuclear receptor subfamily 1, group D, member 1)
- Nr2e1 (nuclear receptor subfamily 2, group E, member 1)
- Ntrk3 (neurotrophic receptor tyrosine kinase 3)
- Sirt2 (sirtuin 2)
- Tmem98 (transmembrane protein 98)
- Trem2 (triggering receptor expressed on myeloid cells 2)

Identifier: GO:0045686
Synonyms: down regulation of glial cell differentiation; down-regulation of glial cell differentiation; downregulation of glial cell differentiation; negative regulation of glia cell differentiation; negative regulation of neuroglia differentiation
Parent terms: is a negative regulation of gliogenesis; is a regulation of glial cell differentiation
Regulates: negatively regulates glial cell differentiation
Child terms with annotated genes: negative regulation of astrocyte differentiation (20); negative regulation of oligodendrocyte differentiation (16)
